pancreatic mucinous cystadenoma
Homo sapiens, Rat Genome Database disease ontology annotations

Identifier: DOID:7235
Synonyms: pancreatic mucinous cystic neoplasm
Parent terms: is a pancreatic cystadenoma
Evidence codes: IAGP association of genotype and phenotype

Genes annotated directly (1):
- KRAS (KRas proto-oncogene, GTPase): severity, IAGP PMID:28570009
